Organism: Drosophila melanogaster
Source: Alliance of Genome Resources curated wild-type expression

Genes expressed here (2):
- per (period): (adult stage, immunohistochemistry) PMID:1382123; (adult stage, in situ reporter) PMID:10842219
- Eaat1 (Excitatory amino acid transporter 1): (adult stage, in situ reporter) PMID:20127822

Further genes annotated to more specific terms (30):
alrm, Flo1, Flo2, gce, hoe1, Mef2, Met, Myo61F, NaCP60E, nonA, nrv2, Ntan1, Rab1, Rab10, Rab11, Rab18, Rab19, Rab2, Rab21, Rab23, Rab35, Rab39, Rab4, Rab5, Rab6,
Rab7, Rab8, RabX1, RabX4, RabX6

Structure: optic chiasma
The projection of axons between the lamina and medulla (first optic chiasma) or between the medulla and lobula (second optic chiasma). The linear order of axons along each horizontal row of retinotopic cartridges or columns is reversed by the chiasma.
Identifier: FBbt:00003921
Synonyms: OCH; optic chiasm
Parent terms: is a chiasma; part of adult optic lobe
Child terms with annotated genes: second optic chiasma (25); first optic chiasma (8)
